Organism: Homo sapiens
Source: miEAA, miRBase Cluster precursor

microRNAs (2):
- hsa-mir-548aa-2
- hsa-mir-548d-2

microRNA set: chr17 67471489 67471585
